Organism: Homo sapiens
Source: Harmonizome dataset CTD Gene-Chemical Interactions
Set type: chemical
Association: gene-chemical associations by manual literature curation
Measurement: association by literature curation

Genes (181):
ABCA1, ABCB1, ABCG2, ACSL3, ACTG2, ADARB1, AGPAT5, AHCYL1, ALDH2, APOBEC3C, ASNS, ASS1, ATP7A, BACE2, BBX, BCAM, BCL2, BCL2L1, BIRC2, BIRC5, BMP7, BST2, BTBD3, CALR, CAMK2N1,
CASP3, CASP6, CASP7, CASP8, CASP9, CAVIN3, CD55, CD58, CELF2, CEP15, CES2, CHRDL1, CKLF, CLNS1A, CLU, COCH, COL11A1, CPVL, CREBL2, CTH, CXADR, DAPK1, DDIT4, DHRS2, DIS3,
DUSP4, DYRK2, EGR1, EIF2S1, EIF5A, EN2, ENC1, EVI5, EXTL2, FABP3, FAM117A, FAS, FASN, FDFT1, FLRT3, FNDC3A, FOXF2, FYN, FZD2, GAGE2A, GAGE4, GAGE6, GAGE7, GCH1, GLUL,
GPX3, GUCY1B1, H2AX, HDAC4, HLA-DRB5, HMG20B, HOXA5, HSPA2, IDH3A, IFITM1, IGF1R, IGF2BP3, IGFBP3, IGFBP7, IL13RA2, IQGAP1, IRF7, ISG15, ISG20, KCNAB2, KRR1, LAMB1, LAMC1, LBH, LGR4,
LIPA, LIPG, LMNB1, MACROD1, MAGEA6, MAGED1, MAGED4B, MEST, MOCOS, MPC2, MTHFD2, MXI1, MYCBP2, NAMPT, NDUFS5, NEFH, NID2, NR3C1, NR4A2, NRIP1, OXCT1, P4HA1, PARP1, PBX1, PDE4D,
PDE8A, PHGDH, PLAGL1, PLAT, PLCB4, PLPBP, PML, POMZP3, PPP1R2, PRDX2, PRELID3B, PTPRE, RARA, RBBP8, RBM17, RCBTB1, RCHY1, RGS2, RUNX3, S100P, SALL2, SATB2, SCD, SCHIP1, SDC2,
SEC31A, SFN, SLC16A6, SLC7A5, SLCO4A1, SMAD2, SORBS1, SPON1, SPON2, SRD5A1, TAGLN, TAP1, TBC1D8, TFF3, TIA1, TMEM47, TNKS, TPD52, TPM1, TRIB1, TRIM2, UBL3, UCHL1, UQCRH, UTRN,
VCAN, WARS1, WASHC3, XIAP, ZFAND1, ZSCAN18

Set: Mitoxantrone
A hydroxyanthraquinone that has formula C22H28N4O6. (Chemical Entities of Biological Interest Ontology, CHEBI_50729)
Link: http://ctdbase.org/detail.go?type=chem&acc=D008942
